GO term: FMN biosynthetic process
Species: Caenorhabditis elegans
Database: Gene Ontology annotations
Description: The chemical reactions and pathways resulting in the formation of FMN, the oxidized form of flavin mononucleotide (riboflavin 5'-(dihydrogen phosphate)), which acts as a coenzyme for a number of oxidative enzymes including NADH dehydrogenase.
Identifier: GO:0009398
Synonyms: FMN anabolism; FMN biosynthesis; FMN formation; FMN synthesis
Parent terms: is a ribonucleoside monophosphate biosynthetic process; is a ribonucleotide biosynthetic process; is a flavin-containing compound biosynthetic process; is a FMN metabolic process
Aspect: biological process
Evidence codes: IBA biological aspect of ancestor; IEA electronic annotation

Genes annotated directly (1):
- rfk-1 (riboflavin kinase): involved in, IEA; IBA
